Eudorcas rufifrons: curated Gene Ontology annotations
Source: UniProt-GOA
Evidence codes: ISS sequence or structural similarity

cytochrome-c oxidase activity (molecular function, GO:0004129)
- MT-CO3 (Cytochrome c oxidase subunit 3): enables, ISS

mitochondrial inner membrane (cellular component, GO:0005743)
- MT-CO3: located in, ISS

respiratory chain complex IV (cellular component, GO:0045277)
- MT-CO3: part of, ISS

respiratory chain complex IV assembly (biological process, GO:0008535)
- MT-CO3: involved in, ISS
